Organism: Homo sapiens
Source: MSigDB 2026.2.Hs, GO biological process

Members (10):
- ALCAM (activated leukocyte cell adhesion molecule)
- ATOH7 (atonal bHLH transcription factor 7)
- EPHB1 (EPH receptor B1)
- NRP1 (neuropilin 1)
- POU4F2 (POU class 4 homeobox 2)
- PTPRM (protein tyrosine phosphatase receptor type M)
- PTPRO (protein tyrosine phosphatase receptor type O)
- ROBO2 (roundabout guidance receptor 2)
- SLIT2 (slit guidance ligand 2)
- VEGFA (vascular endothelial growth factor A)

Set: GOBP_RETINAL_GANGLION_CELL_AXON_GUIDANCE
retinal ganglion cell axon guidance
Exact source: GO:0031290
